# Integrin-linked kinase signaling

Organism: Homo sapiens
Source: Harmonizome dataset PID Pathways
Set type: pathway
Association: protein-pathway associations from curated pathways
Measurement: association by literature curation

Genes (45):
- HSP90AA1 (heat shock protein 90 alpha family class A member 1)
- RUVBL2 (RuvB like AAA ATPase 2)
- PPP1R14A (protein phosphatase 1 regulatory inhibitor subunit 14A)
- ILK (integrin linked kinase)
- RAC1 (Rac family small GTPase 1)
- XPO1 (exportin 1)
- PARVB (parvin beta)
- PPP1R14B (protein phosphatase 1 regulatory inhibitor subunit 14B)
- SNAI1 (snail family transcriptional repressor 1)
- ZEB1 (zinc finger E-box binding homeobox 1)
- AKT1 (AKT serine/threonine kinase 1)
- JUN (Jun proto-oncogene, AP-1 transcription factor subunit)
- ARHGEF6 (Rac/Cdc42 guanine nucleotide exchange factor 6)
- PXN (paxillin)
- CTNNB1 (catenin beta 1)
- GIT2 (GIT ArfGAP 2)
- ZYX (zyxin)
- PARP1 (poly(ADP-ribose) polymerase 1)
- ARHGEF7 (Rho guanine nucleotide exchange factor 7)
- DIAPH1 (diaphanous related formin 1)
- LIMS1 (LIM zinc finger domain containing 1)
- ILKAP (ILK associated serine/threonine phosphatase)
- GSK3B (glycogen synthase kinase 3 beta)
- MYL9 (myosin light chain 9)
- ACTN1 (actinin alpha 1)
- CKAP5 (cytoskeleton associated protein 5)
- CCND1 (cyclin D1)
- CDC42 (cell division cycle 42)
- CDC37 (cell division cycle 37, HSP90 cochaperone)
- AURKA (aurora kinase A)
- TNS1 (tensin 1)
- PARVA (parvin alpha)
- PPP1R12A (protein phosphatase 1 regulatory subunit 12A)
- NCK2 (NCK adaptor protein 2)
- ELMO2 (engulfment and cell motility 2)
- CREB1 (cAMP responsive element binding protein 1)
- RHOG (ras homolog family member G)
- PPP1R14C (protein phosphatase 1 regulatory inhibitor subunit 14C)
- NACA (nascent polypeptide associated complex subunit alpha)
- LIMS2 (LIM zinc finger domain containing 2)
- RICTOR (RPTOR independent companion of MTOR complex 2)
- IQGAP1 (IQ motif containing GTPase activating protein 1)
- TACC3 (transforming acidic coiled-coil containing protein 3)
- RUVBL1 (RuvB like AAA ATPase 1)
- PARVG (parvin gamma)

Link: http://public.ndexbio.org/#/network/21738158-6194-11e5-8ac5-06603eb7f303
